Organism: Mus musculus
Source: miEAA, miRTarBase mature

microRNAs (6):
mmu-miR-17-5p, mmu-miR-19b-3p, mmu-miR-301b-3p, mmu-miR-30e-5p, mmu-miR-504-5p, mmu-miR-758-3p

microRNA set: Grb10
